# GO0010837 regulation of keratinocyte proliferation

Organism: Mus musculus
Source: miEAA, miRWalk GO mature

microRNAs (3):
- mmu-miR-15a-5p
- mmu-miR-34b-5p
- mmu-miR-7b-5p
